Organism: Bos taurus
Source: Gene Ontology annotations
Aspect: cellular component
Evidence codes: IEA electronic annotation

Genes annotated directly (1):
- RBM47 (RNA binding motif protein 47): part of, IEA

GO term: apolipoprotein B mRNA editing enzyme complex
Protein complex that mediates editing of the mRNA encoding apolipoprotein B; catalyzes the deamination of C to U (residue 6666 in the human mRNA). Contains a catalytic subunit, APOBEC-1, and other proteins (e.g. human ASP; rat ASP and KSRP).
Identifier: GO:0030895
Synonyms: apoB mRNA editing enzyme complex; APOBEC
Parent terms: is a mRNA editing complex; is a nuclear protein-containing complex
